GO term: fatty acid elongase activity
Species: Candida albicans SC5314
Database: Gene Ontology annotations
Description: Catalysis of the reaction: a very-long-chain acyl-CoA + H+ + malonyl-CoA = a very-long-chain 3-oxoacyl-CoA + CO2 + CoA. This reaction is the first (condensation) step of the four-step fatty acid elongation cycle in the endoplasmic reticulum that extends fatty acids of C-16 or longer with an additional 2-C unit.
Identifier: GO:0009922
Synonyms: elongation of very long chain fatty acids activity; ELOVL; very-long-chain 3-ketoacyl-CoA synthase; very-long-chain 3-oxoacyl-CoA synthase; very-long-chain beta-ketoacyl-CoA synthase
Parent terms: is a acyltransferase activity, transferring groups other than amino-acyl groups
Aspect: molecular function
Evidence codes: IBA biological aspect of ancestor; IEA electronic annotation

Genes annotated directly (3):
- CAALFM_C305280CA (uncharacterized protein): enables, IEA; IBA
- FEN1 (fatty acid elongase): enables, IBA
- FEN12 (fatty acid elongase): enables, IBA
